Organism: Homo sapiens
Source: Harmonizome

## PMC2927527__F2
"Mens Sana In Corpore Sano": Exercise and Hypothalamic ER Stress (Pathway Figure Optical Character Recognition, )
Genes: ATF4, ATF6, XBP1

## PMC2801866__F4
NO/cGMP pathway is a signaling node for pro- and anti-angiogenic signaling (Pathway Figure Optical Character Recognition, )
Genes: CD36, CD47, FYN, SRC

## PMC3080176__F2
Diagrammatic representation of the top three canonical signaling pathways, proposed by the Ingenuity Pathways Analysis program, associated with differentially expressed genes in the microarray dataset (Pathway Figure Optical Character Recognition, )
Genes: ATM, POLE, TTN

## PMC2322867__F2
Rapid Signaling Mechanisms of Estrogens in the Developing Cerebellum (Pathway Figure Optical Character Recognition, )
Genes: EGFR, GRB2, HBEGF, SRC

## PMC3199279__F2
Metabolic interactions between folates and vitamins B12, B6, and B2 (Pathway Figure Optical Character Recognition, )
Genes: BHMT, DHFR, GART, MTHFR

## PMC3198803__F5
CcpA Ensures Optimal Metabolic Fitness of Streptococcus pneumoniae (Pathway Figure Optical Character Recognition, )
Genes: GAL, NOD2, PTS, TBP

## PMC2274947__F6
Acrolein-Activated Matrix Metalloproteinase 9 Contributes to Persistent Mucin Production (Pathway Figure Optical Character Recognition, )
Genes: EGFR, MAPK3, MMP9

## PMC2453100__F7
The activated PI3K-AKT pathway and its downstream effectors that contribute to the tumorigenesis of TSHomas in TRBPV/PV mice (Pathway Figure Optical Character Recognition, )
Genes: BAD, GSK3B, MTOR

## PMC2906469__F3
Progressive inactivation of GSK3B may promote increased anti-apoptosis and oral cancer (Pathway Figure Optical Character Recognition, )
Genes: BAX, BCL2, FADD, GSK3B

## PMC2666387__F7
Proposed Src involvement in HCEC wound healing (Pathway Figure Optical Character Recognition, )
Genes: EGFR, ERBB2, HBEGF, SRC

## PMC150988__F1
JAK-STAT signaling and the generation of Th1 and Th2 cells (Pathway Figure Optical Character Recognition, )
Genes: JAK1, STAT4, STAT6

## PMC3083942__F3
Proposed model for Syk in mediating oxidative stress-induced calcium release (Pathway Figure Optical Character Recognition, )
Genes: BLNK, BTK, LYN, SYK

## PMC2634987__F1
The GEP100-Arf6 pathway to invasion (Pathway Figure Optical Character Recognition, )
Genes: ARF6, EGF, EGFR

## PMC3163839__F2
Sirt1 activity as it relates to AD etiology (Pathway Figure Optical Character Recognition, )
Genes: ADAM10, FOXO3, RARB, SIRT1

## PMC2219551__F7
Signaling Pathway Involved in Neutrophil Elastase-Stimulated MUC1 Transcription (Pathway Figure Optical Character Recognition, )
Genes: DUOX1, EGFR, MUC5AC, SP1, TGFA

## PMC3094097__F3
Examples of cellular receptors that sense infection and cell death (Pathway Figure Optical Character Recognition, )
Genes: HMGB1, IRF3, TLR2, TLR4, TLR9

## PMC2424235__F1
Auxin signaling (Pathway Figure Optical Character Recognition, )
Genes: CAND1, CUL1, RBX1

## PMC2727431__F1
Various states of pluripotency (Pathway Figure Optical Character Recognition, )
Genes: CDH1, KLF4, LIF, SOX2

## PMC2871922__F4
Regulation of spermatogenesis processes by non-classical testosterone signalling (Pathway Figure Optical Character Recognition, )
Genes: AR, EGFR, FSHR

## PMC2683723__F6
Insulin-EGF signal integration (Pathway Figure Optical Character Recognition, )
Genes: EGFR, GAB1, PIR, SRC

## PMC2844927__F3
Routes of interaction between epoxyeicosanoid and endocannabinoid signaling pathways (Pathway Figure Optical Character Recognition, )
Genes: FAAH, TRPV1, TRPV4

## PMC2923369__F2
Auto-layout of 'Caffeine (C) neighborhood' based on Ingenuity curated finding (IPA, Ingenuity® Systems) (Pathway Figure Optical Character Recognition, )
Genes: CRH, LEP, NPY

## PMC2846172__F5
Microenvironmental and spatial regulation of signaling pathways controlling EMT (Pathway Figure Optical Character Recognition, )
Genes: KRAS, TGFB1, TGFBR2

## PMC2653380__F3
Schematic representation of bile acid synthesis by the classical neutral pathway (Pathway Figure Optical Character Recognition, )
Genes: AKR1C4, AMACR, BAAT, CYP27A1, HSD3B7

## PMC2517702__F3
Signal transduction in the CD95 pathway (Pathway Figure Optical Character Recognition, )
Genes: BID, CASP3, FADD

## PMC3215281__F7
Hijacking of the mismatch repair system to cause CAG expansion and cell death in neurodegenerative disease (Pathway Figure Optical Character Recognition, )
Genes: ERCC1, FEN1, OGG1, PCNA, XPA

## PMC3195649__F2
Targeted therapies for breast cancer (Pathway Figure Optical Character Recognition, )
Genes: PDK1, PTEN, RHEB

## PMC2667944__F1
Angiotensin converting enzyme 2 in the brain (Pathway Figure Optical Character Recognition, )
Genes: ACE, ACE2, AGT

## PMC2572856__F1
Aging of signal transduction pathways, and pathology (Pathway Figure Optical Character Recognition, )
Genes: APC, NODAL, PTEN, SMAD7, SMO

## PMC2650010__F3
Akt-dependent and independent mechanisms of mTOR regulation in cancer (Pathway Figure Optical Character Recognition, )
Genes: MLST8, MTOR, RHEB, TSC1, TSC2


Collection: PFOCR Pathway Figure Associations 2023
